Organism: Mus musculus
Source: Gene Ontology annotations
Aspect: cellular component
Evidence codes: IBA biological aspect of ancestor; IDA direct assay; IEA electronic annotation; ISO sequence orthology; ISS sequence or structural similarity

Genes annotated directly (13):
- Ddx6 (DEAD-box helicase 6): located in, IDA PMID:37083226; IEA; ISO
- Sqstm1 (sequestosome 1): located in, ISS; IEA; ISO
- Btbd1 (BTB domain containing 1): located in, IDA PMID:12878161; IEA; ISO
- Dhx9 (DExH-box helicase 9): located in, ISS; ISO
- Fxr1 (FMR1 autosomal homolog 1): is active in, ISS; IEA; ISO | located in, IEA
- Btbd2 (BTB domain containing 2): located in, IDA PMID:12878161; IEA; ISO
- Mov10 (Mov10 RISC complex RNA helicase): located in, ISS; IEA; ISO
- Fmr1 (fragile X messenger ribonucleoprotein 1): located in, IDA PMID:18539120; IEA; ISO
- Tut4 (terminal uridylyl transferase 4): located in, ISS; IEA; ISO
- Rbm20 (RNA binding motif protein 20): located in, IDA PMID:35041844; IDA PMID:35394688; IEA; ISO
- Lsm14b (LSM family member 14B): located in, IDA PMID:37083226; IDA PMID:37578641; IDA PMID:37889087; IEA
- Zc3h12d (zinc finger CCCH type containing 12D): is active in, IBA | located in, ISO
- Smn1 (survival motor neuron 1): located in, ISS; ISO

Genes annotated directly: located in, IEA; ISO (26):
- Actb (actin, beta)
- Cdc42 (cell division cycle 42)
- Dcp1a (decapping mRNA 1A)
- Dcp2 (decapping mRNA 2)
- Dync1i1 (dynein cytoplasmic 1 intermediate chain 1)
- Edc3 (enhancer of mRNA decapping 3)
- Eif4e (eukaryotic translation initiation factor 4E)
- Hnrnpu (heterogeneous nuclear ribonucleoprotein U)
- Ina (internexin neuronal intermediate filament protein, alpha)
- Iqgap1 (IQ motif containing GTPase activating protein 1)
- Lsm14a (LSM14A mRNA processing body assembly factor)
- Mobp (myelin-associated oligodendrocytic basic protein)
- Myh1 (myosin, heavy polypeptide 1, skeletal muscle, adult)
- Nucleolin (nucleolin multifunctional protein)
- Patl1 (protein associated with topoisomerase II homolog 1 (yeast))
- Poldip3 (polymerase (DNA-directed), delta interacting protein 3)
- Rac1 (Rac family small GTPase 1)
- Rpl28 (ribosomal protein L28)
- Rpl6 (ribosomal protein L6)
- Rps4x (ribosomal protein S4, X-linked)
- Smg5 (SMG5 nonsense mediated mRNA decay factor)
- Tdrd7 (tudor domain containing 7)
- Top1 (topoisomerase (DNA) I)
- Tuba1a (tubulin, alpha 1A)
- Tubb5 (tubulin, beta 5 class I)
- Ythdf2 (YTH N6-methyladenosine RNA binding protein 2)

Genes annotated directly: located in, ISO (39):
Bard1, Cdk9, Cma1, Ctsh, Edc4, Eid1, Gabpb1, Ghr, Hoxd10, Kmt5b, Mapt, Mfsd2a, Nfkbiz, Pabpc1, Pabpc6, Pcbp1, Poli, Ppp6r2, Psmc2, Rock2, Rplp0, Rps6, Sarnp, Serpinb1a, Serpinb1b,
Serpinb1c, Shb, Slc39a2, Sncaip, Snrpb2, Stau1, Taf5l, Trim12c, Trim30a, Trim30c, Trim30d, Trim5, Upf2, Usp3

Genes annotated directly: located in, IEA (12):
Cep112 Casc3 Caprin1 Asz1 Zar1l Piwil1 Eif4enif1 Fxr2 Piwil2 Zar1 Cnot7 Piwil4

Genes annotated directly: is active in, IBA | located in, IEA; ISO (5):
Ago2, Ago1, Ago4, Zc3h12a, Ago3

Genes annotated directly: is active in, IBA (4):
Khnyn, Nynrin, Zc3h12b, Zc3h12c

Further genes annotated to more specific terms (176):
Eif4g1, Pum1, Marcks, Ang2, Hnrnpa2b1, Hipk2, Shfl, Zfp36, Ankrd34c, Ckap5, Znfx1, Pan2, Nbdy, Hnrnpk, Igf2bp1, Tdrd6, Arc, Pan3, Rbm4, Pabpc1l, Mov10l1, Ptbp1, Samd4, Helz2, Psma2,
Tardbp, Zfp36l1, Igf2bp2, Helz, Dis3l2, Prrc2a, Tdrd9, Henmt1, Aicda, Ang5, Cirbp, Larp1, Rbpms2, Slc25a54, Eif2s1, Lsm1, Nxf2, Psma4, Prrc2c, Mcrip2, Mael, Tnrc6c, Nanos2, Atxn2, Kpnb1,
Dcp1b, C9orf72, Cnot3, Cnot9, Ythdf1, Rbpms, Pabpc4l, Dcps, Trim21, Endov, Trim25, Ssb, Xrn1, Hax1, Rc3h1, Tial1, Pum2, Ybx1, Mir23a, Nufip2, G3bp1, Grb7, Lsm3, Mex3b, Cnot8,
Rnf135, Limd1, Dyrk3, Rbfox1, Nanos3, Larp4, Vcp, Ddx1, Ang, Noct, Ddx3y, Apobec3, Lsm4, Mbnl1, Kif3c, Pabpc4, Syne1, Habp4, Pqbp1, G3bp2, Pkp1, Hnrnpab, Dhx36, Upf1, Isg20,
Eif4e2, Elavl1, Dazap2, Nxf3, Cnot1, Qki, Prrc2b, Stau2, Prkaa2, Exd1, Rc3h2, Psma6, Wtip, Cpeb1, Zfand1, Htt, Rock1, Rptor, Ogfod1, Ang6, Mex3a, Eif3b, Mcrip1, Tdrkh, Gtsf1,
Ubap2l, Uhmk1, Ddx4, D1Pas1, Ajuba, Lsm10, Kif5a, Bpi, Snrpg, Kpna2, Eif4a1, Ddx3x, Tia1, Larp4b, Nxf1, Lin28a, Tnrc6b, Lsm6, Cnot2, Heca, Garre1, Samd4b, Tnrc6a, Khsrp, Celf1,
Ddx19a, Ang3, Ang4, Pabpc2, Ythdf3, Igf2bp3, Bmal1, Psmc3, Csde1, Pnrc2, Tdrd5, Clock, Carhsp1, Eif4ebp2, Usp5, Trim71, Gigyf2, Patl2, Atxn2l, Ctsg, Tdrd1, Nsun2, Smg1, Ddx25, Fam184a,
Parp12

GO term: cytoplasmic ribonucleoprotein granule
A ribonucleoprotein granule located in the cytoplasm.
Identifier: GO:0036464
Parent terms: is a ribonucleoprotein granule; part of cytoplasm
Child terms with annotated genes: P-body (92); cytoplasmic stress granule (106); chromatoid body (19); P granule (26); cytoplasmic U snRNP body (1); neuronal ribonucleoprotein granule (10)
